Transcription factor: ZNF562 (zinc finger protein 562)
Species: Homo sapiens
Database: ChEA3 tissue library, innate immunity
Content: genes co-expressed with the factor in samples of this tissue

Co-expressed genes (300):
FAM228B, KIAA1328, NOPCHAP1, RPAP2, WDPCP, TMEM212, ZNF121, ZNF26, KLRD1, FRK, KCNB1, FAM241A, MIPOL1, ZNF426, CCDC122, CDKL5, NEDD4, SULT1B1, CFAP54, C4orf36, XRCC2, ASB3, AKR1B15, CYP3A5, CFAP69,
ASTN2, ADAMTSL3, ABCC9, ADAM32, TBC1D8B, CFAP92, NPFFR1, LCLAT1, HTN1, FSIP2, GSTO2, ZNF83, TFAP4, MGAT4C, CYB5R5, ZNF431, YAF2, ZNF891, RAD54L2, HSD17B2, ZNF37A, FBXO15, MGA, MPV17L, MCF2L2,
TMEM45A, ORC4, KPNA5, USP8, CNOT7, HERC2P8, ZNF850, ZNF70, KIR3DX1, ZNF493, ZBTB25, AFG2A, NEK5, SLC27A5, GNRHR2, GDPGP1, RASEF, FAM221A, ZC3H11D, MYLK3, GYG2P1, NANOG, HERC2P5, HNRNPA1P54, ZNF546,
AAK1, ALG14, PGBD4, NPIPB4, RPS6KA5, ZBTB8B, ZNF585B, ONECUT3, CHST6, TOGARAM2, TMEM182, WTIP, GPALPP1, RP11-307A17.2, PGM5P2, ATP10B, SLC35A3, RP11-111M22.2, POTEC, CNDP1, RNFT2, SENP5, CEP41, CCDC125, AC008565.1,
DNASE1, CA5A, MAB21L3, MMS22L, GRAMD4P3, AC004813.1, GSDMB, MTRFR, ZNF8, PLPP2, ZC3H8, COMP, SKINT1L, FANCD2, PCDHB1, SLC3A1, ERBB3, SPINK9, ANKRD36BP2, CCNB3P1, AP4S1, XPNPEP3, PUS7L, METTL8, ZSCAN30,
REXO1L1P, EFCAB11, COL28A1, U2AF1L4, GUSBP3, C2CD3, CTD-2521M24.4, SHOX, ZNF765, RP11-10O17.1, KAT7, MANSC1, CCDC169, MARCKSL1P2, SERTAD4BP, SLX4IP, FGF13, SLC30A7, TRIM41, KCNV1, SPP2, LRRC37A, GPLD1, ZNF829, C15orf40,
SPATA6L, ZNG1C, SLC24A2, SCAND2P, TFDP2, SPATA17, GABPB2, ZNF791, TRIM72, PLAG1, SHH, SCLY, SLC35D4, TRIML2, PKP2, SPTLC3, EXPH5, FGF8, EFCAB12, KCNE4, MORC4, SHISA2, ZNF383, MOGAT3, SHISA9,
INMT, Z97634.3, SACK1F, ZNF587, MTO1, CNOT2, ARID5B, OLA1P3, ARHGAP28, CTD-2062F14.2, CYP46A1, ABCA9, ELAPOR1, TRMT9B, TRIM59, RP11-38O23.4, NAALADL2, PKD1L2, RP11-124L9.2, ARHGEF26, GCNT3, SLC25A16, ZBTB8A, PTGR3, SLC9A4,
TRAPPC3L, PROSER3, COG8, AC009060.1, WFDC1, RPS3AP46, ANK3, COL8A1, ANKRD30B, NMD3, BTBD9, CYSLTR1, CHST12, ZNF506, AC017081.1, AC017081.3, FUT2, EEF1A1P31, C8orf34, DNAJC22, SLC13A5, ZNF37BP, RHD, NOS1, ZNF268,
SCRG1, SAG, DPP6, SCYL3, ZNF397, RP11-47I22.4, CACNA1D, DMAC2L, INO80C, GSG1, ZNF557, NEUROD1, FBXL18, C2orf81, ADH4, SLC60A2P1, ZNF527, MARVELD2, CRYBB2P1, CPEB1, AC004386.4, KIAA2012, CA5B, HYKK, CICP27,
RAD51D, RP5-928E24.4, CCDC30, ZNF774, CFAP221, TSPAN10, RP5-994D16.11, SRGAP1, SLC35E3, ZNF788P, WDR43, RP11-536C10.3, RP11-583F2.1, TMPRSS4, MS4A2, RBM22P2, ETFBKMT, CCT6B, OPHN1, SIX3, RP11-354K4.1, PCDHA5, ZDHHC15, H2BC26, KLB,
ADGRF1, GALR1, KCNJ6, ANKS1B, ZNF688, LCN15, TAF8, RP11-324H7.1, ODF2L, EYA1, GEMIN6, RP11-24B13.2, KIF6, AC073065.3, WHAMMP2, TRIM73, GANC, GLIPR1L2, CLDN11, MIX23, SLC4A1, PLD5, YIPF4, RIMS2, CEACAM22P
